Gene list: Krt4/13+ Cell Trachea Mouse
Species: Mus musculus
Database: Enrichr library CellMarker 2024
Set type: marker genes of a cell type
Resource: http://bio-bigdata.hrbmu.edu.cn/CellMarker/

Genes (124):
Plpp2 Zyx Hspb1 Coq10b Cdkn2b Lamc2 Mboat1 Cd44 Klf6 Gabrp Capg Cldn3 Ahnak Tacstd2 Krt13 Scel Aqp5 Tspo Ly6g6c Alcam Myof Anxa2 Calcb Rhov Krt19
Socs2 Prss22 Rab11fip1 Baiap2 Lgals3 Lmo7 Pmp22 Gsta4 Alox15 Muc21 Aph1a Foxq1 Epha2 Kctd10 Pdzk1ip1 Mfge8 S100g Anxa3 Arrdc3 Tmem43 Pmm1 Paqr8 Psca Ahr Atp2b1
St3gal4 Aldh3b2 S100a14 Clic3 Vcl Ceacam1 Efhd2 Krt15 Pdlim2 Ecm1 Igfbp3 Hspbap1 Nr4a1 Adh7 Kctd14 Pdlim1 Slc22a4 F5 Anxa1 Ffar4 Evpl Sowahb Upk3bl Myo1c Jund
Cxcl16 Unc5b Ptgs2 Ocln Serpinb2 Porcn Esd Ctsc Plaur Cast Arhgap12 Emp1 Clic5 Upk1b B4galt5 Spns2 Niban2 Pllp Capn5 Krt4 Nectin4 Ttc36 Wnt7b Muc4 Syt8
Cldn4 Mall Cav1 Trex2 Rnh1 Rps27a Tirap Samhd1 Lad1 Calml3 Ltf Gsk3b Cwh43 Ptgr1 Bhlhe40 Pttg1ip Thsd4 Kcnk5 Bbc3 Serpinb10 Ppl Krt7 S100a6 Gprc5a
